Organism: Homo sapiens
Source: miEAA, MNDR precursor

microRNAs (37):
hsa-mir-122, hsa-mir-146a, hsa-mir-627, hsa-mir-483, hsa-mir-1236, hsa-mir-1180, hsa-mir-133b, hsa-let-7i, hsa-mir-27a, hsa-mir-519d, hsa-mir-20a, hsa-mir-326, hsa-mir-1247, hsa-mir-611, hsa-mir-662, hsa-mir-222, hsa-mir-635, hsa-mir-511, hsa-mir-1287, hsa-mir-106b, hsa-mir-193a, hsa-mir-935, hsa-mir-29a, hsa-mir-619, hsa-mir-641,
hsa-mir-24-1, hsa-mir-654, hsa-mir-545, hsa-mir-17, hsa-mir-582, hsa-mir-335, hsa-mir-199a-1, hsa-mir-215, hsa-mir-589, hsa-mir-600, hsa-mir-515-1, hsa-mir-769

microRNA set: Dermatitis atopic
